RASD2 (Homo sapiens): relations recorded in curated interaction databases

RASD2 interacts with ACVR1 (BIND/HPRD) [PMID 15761153]; AKT1 (BioGRID) [PMID 22683505]; BMPR1B (BIND/HPRD) [PMID 15761153]; GNB1 (BioGRID) [PMID 19255495]; GNB2 (BioGRID) [PMID 19255495]; GNB3 (BioGRID) [PMID 19255495]; LRP5 (IntAct/BioGRID) [PMID 26186194, 28514442, 33961781]; LRP6 (IntAct/BioGRID) [PMID 26186194, 28514442, 33961781]; PIK3CA (BioGRID/HPRD) [PMID 14724584, 16757351]; PIK3R1 (BioGRID) [PMID 22683505]; RABAC1 (IntAct/BioGRID) [PMID 19060904]; RAF1 (BioGRID) [PMID 14724584, 16757351]; RAP1GDS1 (BioGRID) [PMID 26186194]; SLC4A7 (IntAct/BioGRID) [PMID 26186194, 28514442, 33961781]; SMAD1 (BIND/HPRD) [PMID 15761153]; SMAD2 (BIND/HPRD) [PMID 15761153]; SMAD3 (BIND/HPRD) [PMID 15761153]; SMAD4 (BIND/HPRD) [PMID 15761153]; SMURF1 (BIND/HPRD) [PMID 15761153]; SMURF2 (BIND/HPRD) [PMID 15761153]; TGFBR1 (BIND/HPRD) [PMID 15761153]; TOP3B (BioGRID) [PMID 35748872].